L-701,324
Homo sapiens, DSigDB

Evidence: PubChem bioassay activity

Targets (3):
- CYP1A2 (cytochrome P450 family 1 subfamily A member 2)
- CYP2D6 (cytochrome P450 family 2 subfamily D member 6 (gene/pseudogene)): Potency 6.3096 uM
- PAFAH1B2 (platelet activating factor acetylhydrolase 1b catalytic subunit 2)
